Organism: Homo sapiens
Source: Enrichr library Rummagene transcription factors
Set type: gene sets mined from supplementary tables of open-access papers
Resource: https://rummagene.com/

Genes (19):
ASAP2 NRDE2 NRG3 NRK NRXN1 NT5C2 NT5C3A NUP153 ONECUT1 OSBPL1A OSBPL6 PAFAH1B1 PAQR5 PAWR PCBD2 PCDH15 PCOLCE2 PDCD1LG2 PDCL3

Gene list: PMC10330983-ab-22-0432-Supplementary-Table-8.pdf-56-NR3C2 NR3C2
Study: PMC10330983
